oocyte development
Rattus norvegicus, Gene Ontology annotations

The process whose specific outcome is the progression of an oocyte over time, from initial commitment of the cell to its specific fate, to the fully functional differentiated cell.

Identifier: GO:0048599
Parent terms: is a germ cell development; part of oocyte differentiation
Child terms with annotated genes: oocyte growth (3); oocyte maturation (33); oocyte construction (4)
Aspect: biological process
Evidence codes: IBA biological aspect of ancestor; IEA electronic annotation; IEP expression pattern; ISO sequence orthology; ISS sequence or structural similarity

Genes annotated directly (7):
- Meioc (meiosis specific with coiled-coil domain): involved in, IEA; ISO
- Nppc (natriuretic peptide C): involved in, IEA; ISO
- Npr2 (natriuretic peptide receptor 2): involved in, ISO
- Ybx2 (Y box binding protein 2): involved in, IEP PMID:16150897
- Ythdc2 (YTH N6-methyladenosine RNA binding protein C2): involved in, IEA; ISO
- Zglp1 (zinc finger, GATA-like protein 1): acts upstream of or within, ISO | involved in, IBA; ISO
- Zp3 (zona pellucida glycoprotein 3): involved in, ISS; ISO

Genes annotated directly: acts upstream of or within, ISO (10):
- Atm (ATM serine/threonine kinase)
- Bcas2 (BCAS2, pre-mRNA processing factor)
- Bcl2 (BCL2, apoptosis regulator)
- Ctnnb1 (catenin beta 1)
- Dmrt1 (doublesex and mab-3 related transcription factor 1)
- Ezhip (EZH inhibitory protein)
- Fancb (FA complementation group B)
- Inhbb (inhibin subunit beta B)
- Wnt4 (Wnt family member 4)
- Zfx (zinc finger protein X-linked)

Further genes annotated to more specific terms (38):
Asb7 Brca2 Ccnb1 Cdc25b Cdk1 Dazl Dcaf13 Dmc1 Edn1 Ednra Ereg Fbxo5 Foxo3 Gdf9 Insl3 Kmt2d Lsm14b Mos Mxd3 Pabpc1l Pde3a Pld6 Ptk2b Rab24 Rec8
Rps6ka2 Rxfp2 Tdrd5 Tdrd6 Tdrd7 Trip13 Tut4 Tut7 Washc1 Washc5 Ythdf2 Zar1 Zar1l
